Compound: (R)-Roscovitine
Species: Homo sapiens
Database: DSigDB
Evidence: kinase inhibitor profiling, LINCS panel

Targets (13):
- CLK4 (CDC like kinase 4): 13.0% of control activity at 10uM
- CLK1 (CDC like kinase 1): 7.8% of control activity at 10uM
- HIPK1 (homeodomain interacting protein kinase 1): 6.4% of control activity at 10uM
- CSNK1A1 (casein kinase 1 alpha 1): 5.2% of control activity at 10uM
- CSNK1A1L (casein kinase 1 alpha 1 like): 4.1% of control activity at 10uM
- CDK7 (cyclin dependent kinase 7): 1.6% of control activity at 10uM
- HIPK4 (homeodomain interacting protein kinase 4): 6.6% of control activity at 10uM
- CSNK1D (casein kinase 1 delta): 1.8% of control activity at 10uM
- DYRK1A (dual specificity tyrosine phosphorylation regulated kinase 1A): 1.5% of control activity at 10uM
- DYRK1B (dual specificity tyrosine phosphorylation regulated kinase 1B): 1.2% of control activity at 10uM
- CLK2 (CDC like kinase 2): 2.5% of control activity at 10uM
- TTK (TTK protein kinase): 10.0% of control activity at 10uM
- CSNK1E (casein kinase 1 epsilon): 0.2% of control activity at 10uM
